# amyotrophic lateral sclerosis type 25

Organism: Caenorhabditis elegans
Source: Alliance of Genome Resources disease annotations
Evidence codes: IEA electronic annotation

An amyotrophic lateral sclerosis that is characterized by rapidly progressive muscle weakness and death due to respiratory failure and that has material basis in heterozygous mutation in the KIF5A gene on chromosome 12q13. ALS25 may have a lower median age at onset (46.5 years) and longer median survival (10 years) than that found in epidemiologic studies (62.5 years and 20 to 30 months, respectively).

Associated genes (1):
- unc-116 (Kinesin heavy chain): implicated via orthology, IEA based on KIF5A (Hsa)

Identifier: DOID:0081379
Synonyms: ALS25; amyotrophic lateral sclerosis 25; KIF5A-related amyotrophic lateral sclerosis
Parent terms: is a autosomal dominant disease; is a amyotrophic lateral sclerosis
